Term: ICD10:F32
Species: Homo sapiens
Database: DISEASES (Jensen lab), knowledge channel; confidence from 1 to 5

Genes annotated directly: confidence 5, MedlinePlus (7):
BMAL1, CLOCK, CRY2, HTR2A, NPAS2, OPN4, PER2
